# MP:0004988 increased osteoblast cell number

Organism: Mus musculus
Source: Enrichr library MGI Mammalian Phenotype 2017
Set type: genes associated with a phenotype

Genes (31):
- Adipoq (adiponectin, C1Q and collagen domain containing)
- Bmal1 (basic helix-loop-helix ARNT like 1)
- Clcn7 (chloride channel, voltage-sensitive 7)
- Cnn1 (calponin 1)
- Col1a1 (collagen, type I, alpha 1)
- Ebf1 (early B cell factor 1)
- Esr2 (estrogen receptor 2 (beta))
- Esrra (estrogen related receptor, alpha)
- Fgfr1 (fibroblast growth factor receptor 1)
- Fgfr2 (fibroblast growth factor receptor 2)
- Gata1 (GATA binding protein 1)
- Hivep3 (human immunodeficiency virus type I enhancer binding protein 3)
- Htr1b (5-hydroxytryptamine (serotonin) receptor 1B)
- Idua (iduronidase, alpha-L)
- Il6st (interleukin 6 signal transducer)
- Inpp4b (inositol polyphosphate-4-phosphatase, type II)
- Irs1 (insulin receptor substrate 1)
- Klf10 (Kruppel-like transcription factor 10)
- Mir188 (microRNA 188)
- Nfe2 (nuclear factor, erythroid derived 2)
- Notch2 (notch 2)
- Npr3 (natriuretic peptide receptor 3)
- Nxn (nucleoredoxin)
- Per1 (period circadian clock 1)
- Pparg (peroxisome proliferator activated receptor gamma)
- Pthlh (parathyroid hormone-like peptide)
- Sh3bp2 (SH3-domain binding protein 2)
- Sostdc1 (sclerostin domain containing 1)
- THUMPD3-AS1
- Tnf (tumor necrosis factor)
- Tob1 (transducer of ErbB-2.1)
